Organism: Sus scrofa
Source: Gene Ontology annotations
Aspect: molecular function
Evidence codes: IBA biological aspect of ancestor; IEA electronic annotation

Genes annotated directly (1):
- PTPMT1 (protein tyrosine phosphatase mitochondrial 1): enables, IEA; IBA

GO term: phosphatidylglycerophosphatase activity
Catalysis of the reaction: phosphatidylglycerophosphate + H2O = phosphatidylglycerol + phosphate.
Identifier: GO:0008962
Parent terms: is a phosphatase activity
